Respiration intermittent
Homo sapiens, DisGeNET, all sources

UMLS: C1313952
Class: Sign or Symptom

Score below 0.1, mostly text-mined (6):
- ERCC8 (ERCC excision repair 8, CSA ubiquitin ligase complex subunit)
- CSH1 (chorionic somatomammotropin hormone 1)
- CSH2 (chorionic somatomammotropin hormone 2)
- HSPA9 (heat shock protein family A (Hsp70) member 9)
- IDS (iduronate 2-sulfatase)
- NALCN (sodium leak channel, non-selective)
